Organism: Caenorhabditis elegans
Source: WormBase phenotype annotations

Genes whose perturbation gives this phenotype (37):
- W07E6.5 (G_PROTEIN_RECEP_F2_4 domain-containing protein): (RNAi) WBPaper00005486
- T26A8.4 (C3H1-type domain-containing protein): (RNAi) WBPaper00005486
- rpa-2 (Replication protein A C-terminal domain-containing protein): (RNAi) WBPaper00005486
- npp-1 (Nucleoporin Nup54 alpha-helical domain-containing protein): (RNAi) WBPaper00005486
- K07F5.12 (Transmembrane protein 144 homolog): (RNAi) WBPaper00005486
- spd-2 (Spindle-defective protein 2): (RNAi) WBPaper00005486
- pold-1 (DNA polymerase delta catalytic subunit): (RNAi) WBPaper00005486
- C37A2.t1 (tRNA-Cys): (RNAi) WBPaper00035201
- cdk-2 (Cyclin-dependent kinase 2;cyclin-dependent kinase): (RNAi) WBPaper00035201
- daf-8 (Smad protein daf-8): (allele) WBPaper00035610
- thoc-2 (THO complex subunit 2): (RNAi) WBPaper00005486
- cyk-4 (Rac GTPase-activating protein 1): (RNAi) WBPaper00005486
- nsun-1 (26S rRNA (cytosine-C(5))-methyltransferase nsun-1): (RNAi) WBPaper00005486
- npp-12 (BIG2 domain-containing protein): (RNAi) WBPaper00005486
- rfc-1 (Replication factor C subunit 1): (RNAi) WBPaper00005486
- him-10 (Kinetochore protein Nuf2 homolog): (RNAi) WBPaper00005486
- pri-2 (DNA primase large subunit): (RNAi) WBPaper00005486
- kbp-3 (Kinetochore-binding protein 3): (RNAi) WBPaper00005486
- btb-20 (BTB domain-containing protein): (RNAi) WBPaper00005486
- mpk-1 (Mitogen-activated protein kinase mpk-1): (RNAi) WBPaper00026961
- lag-1 (Suppressor of hairless protein homolog): (allele) WBPaper00001423
- mett-10 (U6 small nuclear RNA (adenine-(43)-N(6))-methyltransferase): (allele) WBPaper00034719
- mfap-1 (Microfibrillar-associated protein 1): (RNAi) WBPaper00005486
- bub-1 (Mitotic checkpoint serine/threonine-protein kinase bub-1): (RNAi) WBPaper00005486
- tim-1 (Protein timeless homolog): (allele) WBPaper00005919
- daf-2 (Insulin-like receptor subunit beta;Protein kinase domain-containing protein;receptor protein-tyrosine kinase): (RNAi) WBPaper00028420
- top-3A (DNA topoisomerase 3): (RNAi) WBPaper00005100
- cye-1 (G1/S-specific cyclin-E): (RNAi) WBPaper00035201
- ndc-80 (Kinetochore protein ndc-80): (RNAi) WBPaper00005486
- fncm-1 (FANCM (Fanconi anemia complex component M) homolog): (RNAi) WBPaper00005486
- rsa-1 (Serine/threonine-protein phosphatase 2A regulatory subunit rsa-1): (RNAi) WBPaper00005486
- glp-1 (glp-1/Notch intracellular domain): (allele) WBPaper00001007
- T10B5.3 (Small-subunit processome Utp12 domain-containing protein;Utp12 domain-containing protein): (RNAi) WBPaper00005486
- ify-1 (Securin-like protein): (RNAi) WBPaper00005486
- piga-1 (PIGA GPI anchor biosynthesis domain-containing protein): (allele) WBPaper00040722
- knl-3 (Kinetochore NuLl): (RNAi) WBPaper00005486
- spd-5 (Spindle-defective protein 5): (RNAi) WBPaper00005486

Further genes annotated to more specific terms (17):
- hop-1 (Presenilin hop-1)
- mek-2 (Dual specificity mitogen-activated protein kinase kinase mek-2)
- ksr-2 (Kinase suppressor of Ras B)
- lin-45 (Raf homolog serine/threonine-protein kinase)
- pro-1 (Pre-rRNA-processing protein pro-1)
- pro-3 (Protein SDA1 homolog)
- emb-30 (Abnormal embryogenesis protein 30)
- rpoa-2 (DNA-directed RNA polymerase I subunit RPA2 homolog)
- gon-11
- ego-3
- pro-2 (Nucleolar complex protein 2 homolog)
- nft-1 (Nitrilase homolog)
- puf-8 (PUM-HD domain-containing protein)
- daf-1 (Cell surface receptor daf-1)
- cki-1 (Cyclin-dependent kinase inhibitor 1)
- him-4 (EGF-like domain-containing protein;Ig-like domain-containing protein)
- gck-1 (Germinal center kinase 1;non-specific serine/threonine protein kinase)

Phenotype: germ cell mitosis variant
Variations in the mitotic expansion of germ cell populations or in the appearance of nuclei during development in the premeiotic region of the germline compared to control.
Identifier: WBPhenotype:0001215
Parent terms: is a germline proliferation variant
Child terms with annotated genes: proximal germ cell proliferation variant (17); germ cell mitosis metaphase to anaphase transition block (3); multipolar mitotic spindle (1)
